Gene group: Histatins and statherin (HTN)
Species: Homo sapiens
Database: HGNC gene groups
Description: Histatins are proteins found in saliva. They are antimicrobial and antifungal proteins, and have been found to play a role in wound-closure. A significant source of histatins is found in the serous fluid secreted by Ebner's glands, salivary glands at the back of the tongue. Here they offer some early defense against incoming microbes. The three major histatins are 1, 3, and 5. Histatin 2 is a degradation product of histatin 1, and all other histatins are degradation products of histatin 3. Therefore there are only two genes, HTN1 and HTN3. Histatins also precipitate tannins from solution - thus preventing alimentary adsorption. References: PMID:23352445.
Identifier: HGNC group 971

Members (3):
- HTN1 (histatin 1)
- HTN3 (histatin 3)
- STATH (statherin)
